Disease: Al Kaissi syndrome
Species: Rattus norvegicus
Database: Rat Genome Database disease ontology annotations
Description: An autosomal recessive intellectual developmental disorder characterized by growth retardation, spine malformation, particularly of the cervical spine, dysmorphic facial features, and delayed psychomotor development with moderate to severe intellectual disability that has material basis in homozygous mutation in the CDK10 gene on chromosome 16q24.
Identifier: DOID:0070738
Synonyms: ALKAS; CDK10-related condition; growth retardation, spine malformation, dysmorphic facies, and developmental delay
Parent terms: is a autosomal recessive intellectual developmental disorder; is a syndrome; is a Growth Disorders; is a Multiple Abnormalities
Evidence codes: ISO sequence orthology

Genes annotated directly (1):
- Cdk10 (cyclin-dependent kinase 10): ISO from OMIM; ISO from ClinVar PMID:25741868
